Organism: Homo sapiens
Source: ChEA3 tissue library, pancreas
Content: genes co-expressed with the factor in samples of this tissue

Co-expressed genes (300):
AP1M1, TRIM72, PCDHB1, MOBP, PDZD7, CFAP251, ACSF3, SLC5A5, CDC20B, SCLY, CYP1A2, RP11-358L22.2, STAC2, MAS1, ZBTB25, CICP27, ZNF333, TMEM105, IBA57, CALN1, SLC36A2, SEC14L3, CIMIP5, RP11-15G8.1, MEIOC,
ZNF26, SAG, PXYLP1, SIAH3, COL28A1, PPIAL4G, ZBTB8B, EMP2, PTCHD1, PSPN, DMBT1L1, AC007040.11, RP11-386I23.1, SLC52A1, KCNG4, H2BC26, ATP1A4, ANKRD30B, CCR4, PAX1, CORIN, GSDMA, RGSL1, FBXO48, LGI1,
SLC13A4, LGSN, ZSWIM1, AC002429.5, ZNF99, HAMP, PCBD2, KCTD19, KASH5, POU5F1B, TDRD12, CNDP1, TCEANC2, SPATA17, RNFT2, GPR83, PLA2G4E, COL19A1, AGBL1, AC010886.2, RRN3P1, MYO15A, SLC25A45, RPS6KA5, PRSS27,
HLA-DQA1, TRMT9B, MIR9-1HG, AC156455.2, ZNF726, CFAP74, CCDC148, LHX9, GPLD1, NAV3, PLEKHD1, TRIM41, SFI1, STK31, CTD-2369P2.10, SCN2B, CNR2, ZNF70, AICDA, KIAA1210, KLHL33, NPFFR1, SLC51A, DCLRE1C, HYKK,
MS4A2, PGBD4, AC083899.1, KIF6, C4orf36, MMS22L, AFMID, CCNB3P1, RYR3, C10orf67, ATXN3, ERVFRD-1, CRX, KCNMB1, VRK3, SPMIP8, CTD-3006G17.2, TARM1, ANKUB1, RP1-296G17.3, TSEN2, CA5A, CSF2RA, CHST12, RP11-111M22.2,
SCRG1, RILPL1, CNGB1, CATSPERG, SLC24A4, TCF23, RP11-809N15.3, MS4A10, SUZ12P1, MARCKSL1P2, TMEM239, LRRC74B, CACNB4, RPL21P135, MYO3B, CHRNG, CTC-479C5.12, LRRC2, ACSM2B, GAN, KLHL30, ZG16, ZNF765, INTS6, HAUS5,
CES3, SRGAP2B, IGF1, ARK2C, CTC-543D15.1, RP5-994D16.11, PABIR3, RP11-188C12.2, AP4S1, SLC1A6, BCORP1, PEAK3, NANOG, GSTT4, TSPAN10, BTBD7P1, ZNF268, GDPGP1, ZNF969P, STARD9, TIPE1, MORN3, VWA5B1, CTC-281F24.3, PPARA,
TRPV3, FANCD2, OTOA, CDH7, PTGIR, GLDN, TNIP3, RP1-34L19.1, TERB1, RP11-307A17.2, GPR37L1, FAM110D, CCDC180, HINFP, RREB1, RP11-362F19.2, GON4L, CEP89, CFAP107, TMPRSS11B, ATG7, ADGRD2, KB-1980E6.2, TRIM73, LRRC37A5P,
TEDDM1, PXMP4, GABRG3, RP11-74M13.4, ARSG, TSLIG3C, CCDC30, HSP90AB7P, NABP1, ALG14, WBP2NL, SFXN2, POU2F3, IL12RB1, LYPD5, TBR1, MRPS17P1, ZNF891, ZNF665, SULT1A1, XKR5, CTCFL, MKRN9P, C1orf167, KIAA0825,
ZDHHC15, OR1AB1P, STAR, MTRNR2L4, RFTN2, OFCC1, HLA-V, KIR3DX1, C12orf76, ZNF101, EFCAB11, SMG1P7, PAAF1, SLC16A10, GLB1L3, KAT7, IL21R, AGBL2, MYADML, CTD-2521M24.4, CCDC122, CRYBB2P1, ZNF527, CTSLP2, ACBD7,
C5AR2, C16orf54, METTL21A, RP11-354K4.1, ZNF492, RBM22P2, TTLL5, MAPKBP1, RP11-21G15.1, CCL16, LILRA5, ZNF414, AC004813.1, FAM221A, PCNX2, AC000367.1, CASP16P, ADAM29, CYP4F8, PINLYP, LTO1, GPALPP1, PIGL, TMEM266, RP3-499B10.3,
PRR3, CEP43, CDKL1, RP11-483G21.3, SALL3, RP11-473P24.2, GK5, AC138517.6, ANGEL2, ZBTB8A, ACOT11, RNASEH2B, XRCC2, ZNF284, AC074141.3, ABHD18, NIFKP4, TPM4P1, TTC16, FFAR2, CHFR, ZC3H12D, RHD, DPPA4, AC016712.1

Transcription factor: TFAP4 (transcription factor AP-4)
